Gene set: H3K79me1_H1
Species: Homo sapiens
Database: Harmonizome dataset Roadmap Epigenomics Histone Modification Site Profiles
Set type: histone modification site profile
Association: gene-histone modification site profile associations by modification of histone near gene in cell or tissue
Measurement: histone DNA-binding by ChIP-seq

Genes (1976):
DOK1, SPRYD4, KHDRBS3, ALDH3A2, KRT8, GALNT10, STXBP5, CEP44, NHLRC2, CES3, TSPAN4, ZC3H15, BIRC7, NTAN1, DDX1, MIR520E, FLAD1, MAPKBP1, CPSF3, NAA15, CHUK, ZFP90, EMC7, NSA2, RUSC1-AS1,
MANF, GPR158, BRPF1, LRRC57, RNASEK-C17orf49, STON1, BMPR2, MAPK3, BRME1, MIR4645, SREK1IP1, ARL1, ANKRD13C-DT, ARIH1, WTAP, TNK2, MIR194-2, C1RL, SNX16, ALG2, GON4L, VPS35L, MTMR9LP, SPACA6, C2CD3,
KCTD5, ZKSCAN8, MIER1, AEBP1, SNORA7B, SPG21, CLPTM1L, AFG2A, NUSAP1, TDP2, KLC1, DCTN6, IDH3A, FAM120B, DANCR, ARL6IP1, LYSMD3, CYP27C1, ELP1, ENTPD7, ENHO, SMARCE1, FTSJ3, GZF1, PNO1,
NDUFV2, ZDHHC6, ZNF483, FADS3, TRMT61A, MBD1, TMPPE, CEP72, ANKRD42, HSPE1-MOB4, SYDE1, HNRNPM, MAGOHB, HIRIP3, MIR4740, VPS37A, AMOTL1, SPRTN, DMXL2, PPP1CC, SMCHD1, ATG16L2, FSCN1, PRH1-PRR4, ZNF844,
TMEM161B, THBS1, ZMYM4, SLC12A9, EIF3B, NMUR1, CAVIN1, TMX2-CTNND1, AK3, MIRLET7E, RPL37A, RGL3, IZUMO1, PRKAR1B, CALML6, SLC6A3, HMGA1, LOC100335030, DNAJB13, DNAI4, SERP1, IST1, KAT14, KCNG3, EMC1,
ZNF570, CCN2, KMT2E, THY1, PRPSAP2, UBE2K, RYR1, FBXW2, SNORD11B, SRP72, SNORD12B, ELP2, CSNK1G3, MAN2B1, UTP15, PPP1R12A, HNRNPL, MTHFSD, GOLGA4, MTHFD1, ABCE1, CDC25C, SMIM20, AIRIM, HNRNPF,
LRRC49, B3GNT7, SHC2, ATG13, GNAI1, SCT, JPT1, CNPY4, MIR3688-1, MMP16, SMC2, ANXA2P1, WRAP73, AP3S1, NUDT14, DMAP1, TST, PIBF1, SLX4IP, KCTD11, CNPY3, ERGIC2, WDR73, SCAMP1, ZCCHC9,
B3GALNT2, ZBTB35, NACAD, TOMM20, CTSA, ARSA, P2RY11, POLK, SNORD57, ACAD10, MRS2, TRNAU1AP, HNRNPH1, TSR1, NLE1, CCDC51, SRSF6, STK32C, LOC100506713, FAM149B1, TEKTIP1, VCP, SLC7A5, RBM18, SGSH,
LPCAT4, C16orf95, MUC12, TRMT112, AFTPH, PKMYT1, TMSB10, LUC7L3, ERBIN, TXNDC11, ATAD2B, TIPIN, KXD1, DNMT3B, SOD2, C15orf40, PHYHIP, DNPEP, ABT1, USF1, CNTROB, B4GALNT3, USP38, LHX5, KTN1,
RNF32-DT, FGF2, RPL27A, PCSK6, THAP7-AS1, YRDC, STAT1, EFR3A, NALF1, LRIG2, RNF41, C3orf18, SLC25A5-AS1, CHRNA9, EVX1, PTPDC1, MGC12916, TARDBP, ZNF503, TEX261, XPR1, ATF5, WDR37, SNORA16A, ATOH1,
RGL2, PCSK7, UBE2W, IARS2, SNORD82, DSCC1, HEATR5B, ITGB1BP1, RBM42, ANKIB1, HAND1, TKFC, RSF1, CMSS1, IQCH, LSM14A, MRPS14, TSPAN9, TMEM8B, CDC27, TMEM120A, RPN2, MTRR, TMEM9B, TAPBPL,
C21orf91, DIS3, MIR3664, ACAT1, SLC39A9, PIGS, ATG2A, UBXN1, YIPF3, TOMM7, IRF9, MINDY1, WAPL, TMEM128, WDR7, GSTCD, ALKBH4, ISCU, TRAM1, HTRA1, SRCAP, EID1, TMEM185B, HSPE1, IMPA1,
AUH, ANKRA2, MTA2, ANKRD17, METTL14, SCARNA13, DNAJB14, PPP1CB, ASCC1, CGAS, ZNF24, KSR2, ZNF503-AS2, LOC100505666, XRCC2, PTPN13, SNORD116-8, KRTAP10-5, DPH5, UQCRC2, CRYBG2, INTS13, GAK, ANKLE1, SLC25A34,
BLVRB, THUMPD3, SNORA48, ERLEC1, UBE2J1, UBAP2L, PHLDA1, CCDC124, ENO4, HCFC1R1, CEP63, APEH, ACAT2, HAUS2, ZNF563, ACTA1, UGGT2, CYB5B, ITM2B, SNHG8, ASF1B, ZNF14, TAF12, NKIRAS1, DOLPP1,
ZNF283, MCEE, TMEM169, ZNF408, PBXIP1, MERTK, PDXK, HS2ST1, BRWD1-AS1, PROSER3, WWTR1-AS1, ATP6V1D, ACTR2, SNAPC1, C16orf54, ZC3H10, DTWD1, ZNF260, PTPN2, ERV3-1, INPP5K, GNAI3, POP1, RPA1, MUC4,
HDAC2, PPP1R3G, MRRF, SPTBN2, EIF2B3, ATOSB, GEN1, GPAA1, TARS1, ACP1, COX11, ZNF710, COPG1, A1BG, KAZN, ZNF211, XPNPEP3, PAICS, PPM1L, FLJ45513, DCPS, MYO9A, OGA, MRPL50, ANAPC15,
ERMP1, RMI1, ZDHHC7, FGF19, BCKDK, TRIM16, CHMP1B, HAGH, IPPK, STT3A, NUMBL, MLYCD, NARS1, CAPRIN2, NCR1, TM2D2, RASGRF1, ZNF653, SNORD100, NSMCE1, SNHG10, GLB1, BOLA3-DT, PRRC2B, PPP6C,
SNORA30, MIR3191, RAD51, ACVR2A, COA8, MIR1234, MIR124-2, LAMTOR5, SLAIN2, GALNT17, PRKDC, TOP2A, SMIM26, CDC6, PSMB4, HK2, MAVS, GDPD3, BCL2L11, BDNF-AS, FAM216A, HPS4, NDUFS3, CCNB1, METTL4,
ZNF189, RAB5A, CCDC93, PLOD1, GRAMD1B, RNF168, FAM227B, SUSD1, SGTB, SBNO1, FEN1, ZNF582, FARSB, AP4B1, ARPC3, CAPNS1, CHCHD6, WDR45B, MIR4505, SNORA5C, MFAP3, ERCC6L2-AS1, GNS, AURKB, SELENOT,
RNPS1, DENR, CPSF2, TRMT6, MOCOS, ILF3, SRFBP1, CTF1, TTC28-AS1, MIR183, TCP1, APBA2, AGK, NT5C3A, CHLSN, RPL14, TGFB1, BRF2, TMEM258, NXPH3, RSAD1, SERBP1, CBY1, UBQLN4, ADAMTS2,
INPP5B, C1orf210, TTBK2, NDRG3, GMNN, MGC2889, BTBD10, GATC, PIGB, POLDIP2, SOX5, ACTR8, CRTC1, HRH2, ERCC6L2, MIR4482, SLC9A8, DCBLD2, TOMM6, MAGOH, NSD1, RNF214, ZNF791, ELMOD3, SERPINA12,
PPIF, TGDS, NOVA2, COXFA4L2, FAH, SLC31A1, AFDN, TCF12, RNF139, NFKBID, PRDM14, RETSAT, CDC45, ZNF568, SHISA8, FLOT2, MON1A, CEP57, HDHD5, DHX30, PBX3, RAD54L2, ATP2A2, MRPS24, DNAJC11,
RINT1, SRPRA, MYEOV, FRAS1, SNORD38B, CDC42BPG, MCRS1, SNRPA1, STEAP3, COQ10B, CHKB, TFIP11, WDR43, MRPL53, ITPKC, TIMM44, LOC100630918, COX5B, FBXO7, ATF6B, GOLPH3, ANKRD2, CCDC180, MTF1, ZNF146,
ADGRA3, AREL1, HEY2, RIDA, ATIC, RPS7, ATAD3B, GNPAT, PPAT, SNX18, BACE2, LOC155060, MIR4761, ZNF266, LETMD1, SFTPC, MIR125A, YWHAE, POLR1C, WASHC4, CDKL3, PRSS48, CUTC, MIR124-1, SRP14,
NDUFV1, ERLIN1, ZNF292, STAT6, KLHL42, ARHGAP35, CIAO3, WDR86, ACTR5, NAA50, XRCC3, LINC00685, KLF3, CLCF1, CRTC2, RAD1, B4GALNT4, USP49, GPATCH11, MIX23, TEN1-CDK3, NCK1, ARIH2OS, STAC, MAP3K13,
ADNP2, H2AC15, ZNF530, SACS, EIF2A, TMEM179B, PDHB, LRRC47, SCARNA4, TSPAN2, PSMC4, PHLPP1, HELT, UBR4, IP6K2, ZBTB47, EIF4H, TMA16, OAZ2, HMMR, GIPC1, SETD5, VSIG10L, ZBTB18, ZNF331,
C1orf122, SNORD88B, DENND2B, SLC35B3, PRKD3, USP37, PIGN, AEBP2, BCKDHA, SNORA72, ADCY8, MIR4479, MAPKAPK5, C9orf163, ALG8, CORO2A, ZNF614, FKBP5, TAX1BP3, SNORD104, PCNX3, ITPR2, MRPS11, MAP4K1, MAN2A1,
FBXO36, ZNF17, LUZP1, SLC26A11, PCM1, CCT6A, ABCD1, MIR3193, PRKACA, ZNF252P-AS1, SMPD4, LOC100499484, MIR769, ABCF3, KRTCAP2, ISLR2, TTI1, PDZD8, SMARCD1, ACO2, EIF4B, WDR18, HES3, PAIP2, DMTF1,
MEX3B, KIF5A, ZNF462, PITPNB, SNORD121B, ZCCHC3, LOC100507564, PLAAT1, ZNF432, USP22, PROKR1, GSK3B, MALSU1, TWNK, CFAP36, LOC100506083, TMTC2, PARP3, LRFN5, CRYZ, NOL8, CHRAC1, EMC6, SNORA14A, CCDC163,
ING5, PITPNM2, YAP1, PLPP2, LOC100505715, NIT1, MIR4676, BCCIP, NAA80, TECPR1, EEFSEC, DNLZ, PPP1R15B, C4orf46, PDK1, VPS11, TSPYL3, CAD, BRIX1, DNAJB11, BUB1B, IKBKG, COL26A1, GRINA, SLC12A2,
AIMP1, MRPS18C, SKA3, PRECSIT, NOP9, RNF187, DLEU1, GCAT, SNORD138, PARD6A, SEC61B, ZNF639, CACNG7, TRAPPC2L, KCNIP2, NBR2, SCGB1B2P, DCUN1D2, STARD5, RALB, FBXO45, TMCC2, SLC35F5, LRP12, SSTR2,
ACTR3B, LINC03042, ENY2, OXNAD1, DUSP10, SHQ1, MCM4, ZFP36, THAP7, FRG1, SRRD, ACER3, GAREM2, OPRL1, CADM4, KLF4, ALG6, USP5, AKIP1, ABHD16B, CCS, MIR4484, UBE2B, HSP90AB4P, SNORA50C,
SNORA9, TTC12, PCIF1, CLSTN3, NUP42, CTNND2, CAPG, RABAC1, TBXA2R, CENPK, TMEM25, CDK5, FBRS, NOL7, LOC100506804, MIR765, MAD2L1, SERPINB1, STK36, TBC1D10A, FBXW5, SENP8, HNRNPUL2, HECTD3, NIP7,
ZNF700, SNORD110, DXO, ZNF345, SNORA38, RBSN, METTL17, MORF4L1, NOAZFP, SPRED1, ECHDC1, LOC286190, TUBD1, CDKN2AIP, MIR99B, GPRC5C, APP, OSER1, SNORA24, YWHAH, TSTD2, SLC39A14, DPH6, CDC123, SNORA51,
UGCG, BCL11B, PRR34, MIR570, BCL2L2-PABPN1, TMEM167A, PMS2P4, CHCHD1, PHF20, CCAR2, PAXX, REEP2, ADSS1, SLIT2, MAP2K1, PMEL, MBLAC1, THOC1, ARF6, MTA3, HDGFL3, HAPLN3, ABHD3, LTO1, LINC00471,
SENP3, FBXO41, HARS2, MYO1C, DYNLT2B, HABP4, TAF15, HSPD1, SARM1, TRMT1L, LZIC, LINC01816, ZNF512, CALCB, SLC39A6, MAP4K2, MYCBP2, HYAL3, CLDN9, GLB1L, LATS1, TRIM32, ECSIT, RPL24, DLGAP5,
EFNA5, KBTBD4, RHOD, CNMD, RNF25, SMURF1, PLAA, SNORA33, HIGD2A, LINC00339, PPIB, PPIH, CROCC, GPR176, EIF3I, USP13, CENPS-CORT, PTGES3, XRN2, CNPY2, INTS14, NAT14, TMED4, ZSCAN2, TSEN34,
ORC3, STIM1, PABPC1L, PARPBP, FSIP1, THOC5, PRO0611, UQCR10, METTL6, ZNF613, UQCC1, NR2F6, MIR4449, NRROS, OSBPL1A, CERS5, FLJ23867, C1orf220, SYT13, SRP9, ATP1A3, KTI12, CCNL1, ZNF160, RAB11FIP4,
ZFP64, FOSB, H2BC10, DDX47, COG8, ATG12, DOCK7, ALKAL1, SNORA17B, NCAPG, ZNF446, ATG9A, TMCO6, MRPL32, ATRIP, MIR4764, KRI1, NPEPL1, KLHL28, SNORD15B, UCK2, PRXL2B, AP4S1, PTP4A3, SNORA55,
MIR4441, TNKS2, RPS27A, GRK1, IGFBP3, SRSF11, ZMAT5, PRKACB, UBFD1, CENPL, PHF10, ADAMTS20, MRPL13, ZNF615, ANKRD24, TJP2, TBCK, MRPL46, STAR, CAPZA1, SMIM14, LRRC55, DMTN, ADAMTS12, YPEL2,
RFXANK, CCDC43, CC2D1A, TNFRSF10B, NOP14-AS1, PRMT6, HOXA11, HIPK3, GAS8-AS1, COMMD10, USP35, MIRLET7F1, GABPB1-IT1, SLMAP, LOC100131655, DPEP1, RBM48, PIGG, EPHB4, PARD6B, RBM8A, SAV1, HMOX1, PSME3IP1, B3GNT2,
CCDC87, RANBP10, SNORD83A, LOC100128398, SELENOI, RNASEK, EEF1AKMT1, MICALL2, HPN, C2orf76, MIR1306, SNORD2, POU6F1, TMEM95, LOC100506801, UCHL3, NUFIP2, CDC20, DBP, MIR4466, HDAC3, MTERF1, DCAF16, RFC5, PMVK,
GFOD2, DDX51, CDK13, MEGF11, KIN, LOC100130705, CENPH, SS18L2, ENO1-AS1, FKBP10, PAXBP1, MIR4453, ZNF527, HES4, LRWD1, FHIP1B, CD7, SRSF12, MIR96, ZFC3H1, IER2, ZBTB4, GLOD4, C8orf82, LLPH,
AVEN, MIR205, MARVELD1, NOP14, TM9SF2, MIR192, DOHH, SRRM3, FAM219A, FHDC1, PANK2, GPR162, MIR193A, SUSD2, WDR3, E2F5, HMGXB3, PPDPF, SNORA28, GAB2, CRLF2, SLITRK5, KLHL26, DNAJC19, ALDH16A1,
CNNM4, DCAF8, GALNT9, ZNF141, FLCN, LIMA1, NDC80, PAFAH1B2, PTH1R, TRIM71, ZNF76, PTDSS1, LOC100129518, SNHG3, SNX29, GOLGA2, TYW5, CPPED1, TIGD6, PTEN, ALKBH1, SNORA37, SLC30A9, PDE7A, TMEM219,
YY1AP1, CORO6, RNF32, STX18, FKBP15, NR2C2, TMEM126B, BCL2L2, DDB1, KCNMB4, UBLCP1, CYB561A3, ZNF79, GALNT3, ZNF732, BTG2, PNISR, ATP8B2, ARF4, AUNIP, ORAI3, LOC653486, ASB7, KANSL3, GLS,
RBPJ, ONECUT1, INSIG1, TCEA1, BMF, DMAC2L, NUP54, MRPS9, BCL2L13, SETD6, EIF4E3, C11orf86, ASB1, SLC38A2, ZNF788P, HASPIN, RELCH, TXNDC16, TRAPPC6A, VPS37C, CDK19, UBAP2, SNORA80B, NOC4L, MIR3184,
FUT4, GARS1, ANAPC10, COP1, SNORD52, LOC284009, IGF2BP1, SNORD105, ZNF420, PHB2, NUFIP1, RRAGC, MEAF6, ZNF638, PAQR4, PSPH, TOMM40, EARS2, CENPP, HNRNPA1L2, PSMD5, LNP1, ITGB3BP, LTAP1, ILRUN,
ZNF461, RPL9, ZNF529, SARAF, EAF1, RET, MPHOSPH10, RPUSD4, SNORD38A, NOP2, CLPX, PANK4, SNORD70, NQO1, WDR83, HEXIM2, HTT, CCDC148, CDKN1B, LOXL1, TMEM234, LOC100652768, MRPL18, EIF5, PPIL1,
MIR3192, SLC22A17, EBF4, ANTKMT, YWHAG, WEE1, ASB3, MSMO1, LOC283731, BTF3, ZNF470, LPIN3, SNAPC3, NUP133, ZNF569, ICOSLG, LINS1, IGF2BP2, P3H1, PIM3, SNORD72, MBTPS1, MIR423, MIR4639, TNPO3,
INPP5F, CRISPLD2, PPP3R1, H2BC15, SUCO, IPO9, UBE3A, FUT2BP, BOLA3, TMX2, REEP4, USP10, MPST, RIOK1, MINPP1, SNORD56, M1AP, SHCBP1, IGSF6, PAQR7, TRIM33, ZFP36L2, FAU, POLR3K, DNAJC3,
TEN1, HMGN2, GAS1, MIEF2, RANGRF, CNOT7, ANAPC13, SCNM1, CYBRD1, PRDX1, GLRX5, KATNAL1, ZNF830, DNAAF2, STIP1, SNORD126, UBQLN1, MIR618, POP4, TLCD3A, ATP6V1G1, HACL1, NLGN2, VMA12, MIR4647,
SOX7, DUS1L, SPATA24, PMAIP1, ACLY, KLHL22, TIMM8B, ACP2, NSMCE2, UEVLD, FBXW4P1, SNORD12C, REEP3, TBP, MT1X, DAZAP2, MPV17, EXOC5, PLIN2, BAG5, SLC2A13, BARHL1, RNF31, PRUNE1, C19orf47,
NME6, NUDT22, CEP78, UROS, TBKBP1, MSL2, RPS6KB1, CYB561D2, ANKRD13C, AUP1, STON1-GTF2A1L, TBX2, USE1, GSTO2, TP53INP1, REXO4, SFT2D3, ZNF622, GNB1, PHLDA3, SOCS3, NPBWR2, CLDN19, PSAT1, MIR3190,
SCO2, EXOC7, BRAP, AP1S3, ELOVL1, PMPCA, ZHX3, MIR3155B, KHDRBS1, JOSD1, SURF2, IGDCC3, C18orf54, DOCK9, TEAD1, C12orf75, ZNF627, SLIRP, CSPG5, ACAD8, SCGB3A2, PCDHGA10, TSPOAP1, RTN4RL2, CHKB-CPT1B,
ATP5PB, C1orf50, MAML1, NEURL3, MKNK1, MRPL28, FNTA, CITED4, TMEM138, KLLN, NMU, PTRH2, RBIS, SLC4A2, SCAND2P, LOC100130417, GABRB3, CACHD1, HSPA5, BST2, SNORA44, ZNF250, FBXO28, SMYD3, ROCK1P1,
EID3, ARHGAP1, ZNF252P, SIDT2, PHTF2, TIGD3, NCSTN, ORC4, MBOAT7, MIR600, LRAT, SWT1, SNORA74A, FBN3, PTK2, CCNDBP1, SEMA6A, BCAT1, MIR2355, DPY19L3, LRRC46, GDAP2, TOMM70, SMPD2, HSPA14,
SNRNP25, PPP4R3A, LOC100288842, LRSAM1, AFDN-DT, SCAND1, CENPN, ALDH6A1, KCMF1, KDM2A, DHCR24, LRRC4, DHX57, SH3YL1, ZNF490, DNAJC5, BCS1L, GPR21, JAZF1-AS1, TIRAP, PURA, AAGAB, CLDN3, ZNF875, ABHD11,
SLC66A3, MIR3198-1, H2BC5, RNF34, LOC145474, TXNL4B, NAV1, MORN2, TAOK1, GPALPP1, FOXK2, NPTX2, TMEM33, PRR7, EFCAB12, EXOC8, ERLN, LIN52, GNB4, LRRC8B, HOXA5, TBCC, PPP2R5A, MRPL43, GATAD2A,
POLR1H, ZNF567, HTRA2, OCIAD2, SCGB1C1, PSMA2, RNF123, SNORD116-12, KLF12, NOL12, RPS6KC1, STAG3L4, ZNF665, TIMCC, ZNF524, TTLL3, ASMTL-AS1, TAB2, TESK1, ZFR, SNORD59B, SPC24, SPATA32, C8orf58, TMEM205,
PSME2, SLC35D3, PSMB7, VPS13B, ZNF234, SUCLG2, STXBP4, SEC24A, ADRA2B, FANCD2, BTD, SALL4, NFKBIA, RAPSN, LOC148413, ADCY2, KIAA1958, ARRDC1, FUCA2, TUBB6, CCN1, ERGIC3, NUDT6, LIN7C, NRSN2,
HELQ, PHF5A, BTG1, RAD9A, FLVCR1, DCLRE1B, SMC6, CACTIN-AS1, CDA, NDUFA6, CDC50A, SLC71A1, SNRPF, SCN4B, RYK, PDCD11, EPB41L4A-AS1, MCRIP1, IL17RA, MED19, ZNF222, HARBI1, ECD, SPSB2, GNGT2,
NUDT19, CLHC1, CES2, MRPL20, TYSND1, PUM3, DNAJB9, MIR4274, CCDC142, HOXA11-AS, PPP1R1B, SELENOF, SH3GL3, DOC2GP, ASGR2, RPLP1, MEGF10, ARMC5, PHF20L1, SLC2A6, AKAP9, ERCC6, RPL19P12, SDHD, MGC72080,
GTF3C2, ALPG, ZNF660, ADH5, MAN2B2, SNORA71B, FLJ42393, CUL7, WDR33, GABARAPL2, TRA2A, MARCKS, IFITM2, GLYR1, AZIN1, MOB2, KANK2, MYL6B, ZDHHC4, NUAK2, CCNH, ZNF142, SPSB4, CHST12, CBX2,
HNRNPUL2-BSCL2, ANK3, ADM, MOCS3, TRIP12, ZNF546, ABITRAM, S100A5, SAP130, ST6GALNAC6, WASHC5, RAMAC, XRCC4, TMEM147, SNORD108, NDUFA11, ZNF223, RAB5C, THAP2, TRAPPC12, DDIT4, HNRNPK, FBXO22, ANKRD13A, SCFD2,
PKP4, PIPOX, CALU, TRAPPC1, BOC, MC1R, DDX19A, PPP1R13L, SMIM13, MTREX, MIR3064, MIR425, KAT6B, YIPF2, MARCHF3, TTC31, FLJ13224, SNORA61, VTI1A, TAF2, LINC00479, CXCL3, USP1, NOL11, TPP1,
ZNF133, CEP83, PNPLA6, ANKHD1, RAD17, TRAPPC5, RBM12B, ALLC, ADHFE1, NUDCD1, SEC63, FLVCR1-DT, MACF1, DPH3, ASF1A, PTPN23, TMEM132B, TTC33, MIR3944, PIP4K2A, MEIS3, TTL, SYDE2, CIDECP1, ZNF829,
SSBP4, STK17B, NDUFB3, ZNF394, MIR4802, RPSA2, OSTM1, NDUFA10, COX15, KCNJ14, CACNA2D1, HIVEP2, POLR1G, KTN1-AS1, MRPL57, MIR4521, WAC, DMWD, RPL15, ARHGEF10L, MIRLET7BHG, SLC2A4, EIF4E2, PRPF38B, SYMPK,
PRR19, SSC4D, PHTF1, RABGAP1, IQGAP3, ST7L, MIR4683, EDC3, TMEM14C, MIR1272, GNG3, MIR4277, NEFL, LGALSL, CENPS, MIR301A, MLLT6, ARRB1, SMAD7, KCNN1, ZFYVE27, PCOLCE, PLCL2, INKA2, PEX1,
MAPKAPK5-AS1, LIPG, MTIF2, WDR77, CBLN1, ODAD1, KRTAP10-12, UFD1, MTBP, CSNK1G2-AS1, CNOT2, GALNS, RNF166, ENTPD2, DELE1, CRBN, TBC1D15, SEMA5A, SSU72, TUBGCP4, ZNF22-AS1, TTI2, GALNT4, PTPN12, ANKRD12,
CLCN2, DYNC1H1, TOP2B, MAT2A, COPA, TSSC4, TRAF6, TCP10L, SLC4A1AP, UROD, DR1, SHANK3, CD2BP2, PFDN2, ZNF195, UBE2N, STARD9, LIAS, ESS2, MARCHF5, SNORA71E, ATP5MJ, TSACC, PDPN, UBL7,
MRTFB, AAMDC, ADAM9, SOX10, COQ8B, WASF1, SUPT7L, MCM8, ZNF236, CSNK1G1, INO80E, CERT1, GOLM2, COPS7B, SWI5, SENP3-EIF4A1, RNGTT, LETM1, RAVER2, TRIM17, MIR22, MIS18A, MAK16, THADA, TROAP,
THAP5, MIR611, MIR3939, GMEB2, INTS12, SIKE1, TTLL12, DDX54, EIF2S1, ZNF790, SNORD121A, MCFD2, TBCCD1, TTPAL, TRABD2A, PACRGL, WDR26, LOC100506023, CWC27, DHX38, HADHA, PIGM, DPM1, MIR1225, ZFYVE26,
AKNA, RFC2, FAM135A, ZNF382, NOP16, HUS1B, SLC5A6, TMEM39A, SNORD28, MIRLET7G, MPND, ABCB6, TXN, PECR, HNRNPH3, KIAA1671, ZNF467, THEMIS2, ACSS2, HNRNPU, PAWR, TIMM17A, NEK9, SPNS1, FAHD2A,
LCTL, MTRNR2L3, HMGB2, ACAD11, LTB4R2, RND1, MRPL10, LOC100507373, MIR3138, HNRNPUL1, ZSCAN32, WDR4, TFPT, TIMM29, DNASE1L1, CFAP97, WSB2, HMGN1, C17orf75, PGAM5, ALG12, CC2D1B, ANAPC16, THRAP3, DIAPH1,
OTX2, NUP107, AP3M2, MGC15885, ZNF692, CTU2, HMGCL, ZNF197, PLCXD1, RPL12, TRAF2, CYB5R1, EHD2, UBAC2, GFM2, FAM120AOS, MMAB, ETFDH, ARGLU1, NIPBL, ANKHD1-EIF4EBP3, MRTO4, ADAMTS13, NDUFA2, PRDX6,
PPME1, C1orf52, FOXRED1, CRABP1, ZFP82, HJURP, EIF3A, NLK, WBP2, ERH, PARK7, ZNF583, LYSMD1, BICDL2, EPPK1, USP43, MVK, ZNF496, TBCB, PASK, ZNF606, MIR4453HG, GOT1, GFUS, RCC1,
EFS, AARS1, MIR3661, LYRM2, DDX5, PRRC1, SNX33, DRC4, RPP25L, SS18L1, TUBA1B, SDHAP3, PPP3CA, NDUFAF3, ROMO1, FNBP4, EFCAB7, SELENOW, SNORA3A, EEF1D, RIMS2, LOC100506207, PCSK4, ORC2, MIR4745,
MIR877, MIR4793, UBE2QL1, RRP7BP, CCT6B, WRAP53, NAP1L4, SCAF8, QRFP, BRMS1, GDPD5, GPER1, NHSL3, MAN1A1, RAB3D, MED21, HYCC2, ZNF542P, ATRN, FAHD1, MIR4254, LOC100507250, ZMPSTE24, RFX7, SELENOS,
PPIL6
